# peliosis hepatis

Organism: Homo sapiens
Source: Rat Genome Database disease ontology annotations
Evidence codes: EXP inferred from experiment

A vascular disease of the LIVER characterized by the occurrence of multiple blood-filled CYSTS or cavities. The cysts are lined with ENDOTHELIAL CELLS; the cavities lined with hepatic parenchymal cells (HEPATOCYTES). Peliosis hepatis has been associated with use of anabolic steroids (ANABOLIC AGENTS) and certain drugs.

Genes annotated directly (1):
- F2RL3 (F2R like thrombin or trypsin receptor 3): EXP from CTD PMID:20974703

Identifier: DOID:914
Synonyms: hepatic peliosis
Parent terms: is a hepatic vascular disease
